Set: Plexin
Species: Homo sapiens
Database: Harmonizome dataset InterPro Predicted Protein Domain Annotations
Link: https://www.ebi.ac.uk/interpro/entry/IPR002165
Set type: protein domain
Association: protein-protein domain associations by sequence similarity to domain signatures
Measurement: association by computational motif search

Genes (29):
PLXNB3 PLXNA1 SEMA4C SEMA4G PLXNB2 PLXNB1 PLXDC1 SEMA6C PLXND1 SEMA7A MET ATRNL1 MEGF8 SEMA3G ATRN SEMA3B PLXNA3 SEMA4A PLXNA4 SEMA6D SEMA6A SEMA4D SEMA5A PLXNA2 SEMA5B
SEMA6B SEMA4F PLXDC2 PLXNC1
